Organism: Homo sapiens
Source: Enrichr library DisGeNET
Set type: genes associated with a disease
Resource: https://www.disgenet.org

Genes (12):
- ABCA12 (ATP binding cassette subfamily A member 12)
- BDNF (brain derived neurotrophic factor)
- COL11A1 (collagen type XI alpha 1 chain)
- COL11A2 (collagen type XI alpha 2 chain)
- FGFR2 (fibroblast growth factor receptor 2)
- GJB2 (gap junction protein beta 2)
- HGD (homogentisate 1,2-dioxygenase)
- IKBKG (inhibitor of nuclear factor kappa B kinase regulatory subunit gamma)
- INSR (insulin receptor)
- NBN (nibrin)
- PAX6 (paired box 6)
- WT1 (WT1 transcription factor)

Set: Hearing abnormality
